GBD domain binding
Sus scrofa, Gene Ontology annotations

Binding to a GTPase protein binding domain (GDB) domain. The GBD is a short motif, including a minimum region of 16 amino acids, identified in proteins that bind to small GTPases such as Cdc42 and Rac.

Identifier: GO:0032427
Synonyms: Cdc42/Rac interactive binding motif binding; CRIB motif binding; P21-Rho-binding domain binding; PMD binding
Parent terms: is a protein domain specific binding
Aspect: molecular function
Evidence codes: IEA electronic annotation

Genes annotated directly (1):
- CDC42 (cell division cycle 42): enables, IEA
